# ARNT2

Organism: Homo sapiens
Source: Harmonizome dataset Pathway Commons Protein-Protein Interactions
Set type: interacting protein
Association: protein-protein associations from low-throughput or high-throughput protein-protein interaction data
Measurement: association by data aggregation

aryl-hydrocarbon receptor nuclear translocator 2. This gene encodes a member of the basic-helix-loop-helix-Per-Arnt-Sim (bHLH-PAS) superfamily of transcription factors. The encoded protein acts as a partner for several sensor proteins of the bHLH-PAS family, forming heterodimers with the sensor proteins that bind regulatory DNA sequences in genes responsive to developmental and environmental stimuli. Under hypoxic conditions, the encoded protein complexes with hypoxia-inducible factor 1alpha in the nucleus and this complex binds to hypoxia-responsive elements in enhancers and promoters of oxygen-responsive genes. A highly similar protein in mouse forms functional complexes with both aryl hydrocarbon receptors and Single-minded proteins, suggesting additional roles for the encoded protein in the metabolism of xenobiotic compounds and the regulation of neurogenesis, respectively. [provided by RefSeq, Dec 2013] (NCBI Entrez Gene Database, 9915)

Genes (121):
ADAMTSL4 APP ARHGAP35 ARID1A ARNT ATF7 BCL11A BCL6 CACNA1A CALCOCO2 CCDC33 CDR2 CEP57L1 CEP63 CSMD1 CTBP1 DDX6 DGCR6 DNAH9 DROSHA DTX2 DYDC1 E2F3 EBF1 EHMT1
EIF2AK3 EIF4ENIF1 ELF1 EPAS1 EPHB6 ERCC5 GOLGA2 HDAC4 HDAC5 HDAC9 HELZ2 HIF1A HNF1A HSF4 IDI2 IKZF3 KDM2A KIF13B KIFC3 KMT2B LPAR2 LPAR4 LSM1 LZTS2 MAGEA4
MAPK8IP3 MED23 MEIS2 MEOX2 MIPOL1 MTMR6 MTUS2 NCOA3 NCOR2 NDE1 NKRF NPAS2 NPAS3 NPAS4 OLA1 OSBPL1A PANX3 PARP12 PCDH9 PDE4DIP PLPP3 PLSCR1 POU2F3 PPARGC1A RBCK1
REL RFX6 RIMBP3 RINT1 SAE1 SENP7 SH3GL2 SIM2 SIN3A SMO SORBS3 SPAG5 SPEN SPTLC2 SSBP3 SSX2IP SYCE1 TACC3 TADA2A TAX1BP3 TBL1XR1 TFIP11 TNFRSF8 TRAF1 TRAF2
TRAF3IP3 TRAF4 TRIB3 TRIM23 TRIM27 TRIM37 TRIM42 TRIP6 TSPOAP1 UBC USHBP1 USP7 UTP6 VPS52 WDR35 WNK4 WNT16 YY1 ZMYND8 ZNF341 ZNF443

Link: http://www.ncbi.nlm.nih.gov/gene/9915
